Organism: Gallus gallus
Source: Gene Ontology annotations
Aspect: biological process
Evidence codes: IBA biological aspect of ancestor; IEA electronic annotation

Genes annotated directly (3):
- EIF6 (eukaryotic translation initiation factor 6): involved in, IBA
- LSG1 (large 60S subunit nuclear export GTPase 1): involved in, IBA
- XPO1 (exportin 1): involved in, IEA

Further genes annotated to more specific terms (8):
NPM1 RAN WBSCR22 NMD3 NUP160 SDAD1 NUP88 LTV1

GO term: ribosomal subunit export from nucleus
The directed movement of a ribosomal subunit from the nucleus into the cytoplasm.
Identifier: GO:0000054
Synonyms: ribosomal subunit export from cell nucleus; ribosomal subunit export out of nucleus; ribosomal subunit transport from nucleus to cytoplasm; ribosomal subunit-nucleus export
Parent terms: is a ribosome localization; is a nuclear export; is a establishment of organelle localization; part of ribosome biogenesis
Child terms with annotated genes: ribosomal large subunit export from nucleus (7); ribosomal small subunit export from nucleus (6)
